sperm-egg recognition (GO:0035036)
Mus musculus, miEAA, GO Annotations indirect mature

microRNAs (1):
- mmu-miR-466g
